GO term: mitochondrial membrane
Species: Drosophila melanogaster
Database: Gene Ontology annotations
Description: Either of the lipid bilayers that surround the mitochondrion and form the mitochondrial envelope.
Identifier: GO:0031966
Parent terms: is a organelle membrane; part of mitochondrial envelope
Child terms with annotated genes: mitochondrial outer membrane (99); mitochondrial inner membrane (360)
Aspect: cellular component
Further genes annotated only to more specific terms: 382
Evidence codes: EXP inferred from experiment; IBA biological aspect of ancestor; IC inferred by curator; IDA direct assay; IEA electronic annotation; IGI genetic interaction; IMP mutant phenotype; ISS sequence or structural similarity; NAS non-traceable author statement

Genes annotated directly (43):
- Taz (Tafazzin): is active in, IBA | located in, IEA
- COX4L (Cytochrome c oxidase subunit 4-like): located in, NAS PMID:35699132
- ND-MLRQ (NADH dehydrogenase (ubiquinone) MLRQ subunit): located in, NAS PMID:35699132
- COX6B (Cytochrome c oxidase subunit 6B): located in, NAS PMID:35699132
- DPCoAC (Dephosphocoenzyme A carrier): located in, IC PMID:27836698
- cype (cyclope): located in, NAS PMID:35699132
- CG7506 (uncharacterized protein): is active in, IBA | located in, ISS; IEA
- COX7AL (Cytochrome c oxidase subunit 7A-like): is active in, IBA | located in, NAS PMID:35699132
- COX6CL (Cytochrome c oxidase subunit 6C-like): is active in, ISS | located in, NAS PMID:35699132
- COX7C (Cytochrome c oxidase subunit 7C): located in, NAS PMID:35699132
- Clic (Chloride intracellular channel): located in, IDA PMID:26777142
- COX5B (Cytochrome c oxidase subunit 5B): located in, NAS PMID:35699132
- COX6AL2 (Cytochrome c oxidase subunit 6A-like 2): located in, NAS PMID:35699132
- COX7A (Cytochrome c oxidase subunit 7A): is active in, IBA | located in, NAS PMID:35699132
- MME1 (Mitochondrial Magnesium Exporter 1): located in, EXP PMID:26462626; IEA
- Mpcp2 (Mitochondrial phosphate carrier protein 2): is active in, IGI with UniProtKB:P23641 PMID:37898376
- heix (heixuedian): located in, IDA PMID:25530181; IEA
- COX4 (Cytochrome c oxidase subunit 4): located in, NAS PMID:35699132
- Coa8 (Cytochrome c oxidase assembly factor 8): located in, IDA PMID:31555154
- Mpcp1 (Mitochondrial phosphate carrier protein 1): is active in, IGI with UniProtKB:P23641 PMID:37898376
- COX8 (Cytochrome c oxidase subunit 8): located in, NAS PMID:35699132
- Slc25A46b (Solute carrier family 25 member 46b): located in, IDA PMID:29604258
- HtrA2 (HTRA2-related serine protease): located in, EXP PMID:18259196; IEA
- COX5A (Cytochrome c oxidase subunit 5A): located in, NAS PMID:35699132
- mt:CoIII (mitochondrial Cytochrome c oxidase subunit III): located in, NAS PMID:35699132
- COX7B (Cytochrome c oxidase subunit 7B): located in, NAS PMID:35699132
- COX5BL (Cytochrome c oxidase subunit 5B-like): located in, NAS PMID:35699132
- Ppox (Protoporphyrinogen oxidase): located in, ISS
- mt:CoII (mitochondrial Cytochrome c oxidase subunit II): is active in, IBA | located in, NAS PMID:35699132
- mt:CoI (mitochondrial Cytochrome c oxidase subunit I): located in, NAS PMID:35699132
- levy (levy): located in, NAS PMID:35699132
- COX6AL (Cytochrome c oxidase subunit 6A-like): located in, NAS PMID:35699132
- Sfxn1-3 (Sideroflexin 1/3): located in, EXP PMID:30442778; IEA
- Sfxn2 (Sideroflexin 2): located in, EXP PMID:30442778; IEA
- COX7CL (Cytochrome c oxidase subunit 7C-like): is active in, ISS | located in, NAS PMID:35699132
- Nubpl (NUBP iron-sulfur cluster assembly factor, mitochondrial): located in, EXP PMID:34950192; IEA
- CG6565 (uncharacterized protein): is active in, IMP PMID:37516961
- Pgam5 (Phosphoglycerate mutase 5): is active in, ISS
- CG8520 (uncharacterized protein): located in, ISS
- COX7AL2 (Cytochrome c oxidase subunit 7A-like 2): is active in, IBA | located in, NAS PMID:35699132
- CG3156 (uncharacterized protein): located in, ISS
- Cln3 (Cln3): located in, IDA PMID:28365214
- Letm1 (Leucine zipper and EF-hand containing transmembrane protein 1): located in, IDA PMID:19797662; IEA

Genes annotated directly: located in, IEA (50):
- ATPsynC (ATP synthase, subunit C)
- ATPsynF (ATP synthase, subunit F)
- ATPsynG (ATP synthase, subunit G)
- ATPsynGL (ATP synthase, subunit G-like)
- BNIP3 (BNIP3)
- Ccdc56 (Coiled-coil domain containing 56)
- CG11825 (uncharacterized protein)
- CG14483 (uncharacterized protein)
- CG15459 (uncharacterized protein)
- CG1628 (uncharacterized protein)
- CG16781 (uncharacterized protein)
- CG17734 (uncharacterized protein)
- CG33144 (uncharacterized protein)
- CG3337 (uncharacterized protein)
- CG4995 (uncharacterized protein)
- CG5554 (uncharacterized protein)
- CG5646 (uncharacterized protein)
- CG5989 (uncharacterized protein)
- CG7382 (uncharacterized protein)
- CG9855 (uncharacterized protein)
- CG9921 (uncharacterized protein)
- cn (cinnabar)
- Cox10 (Cytochrome c oxidase assembly factor 10)
- Cyp12a4 (Cytochrome P450 12a4)
- Cyp12a5 (Cytochrome P450 12a5)
- Cyp12b2 (Cytochrome P450 12b2)
- Cyp12c1 (Cytochrome P450 12c1)
- Cyp12d1-d (Cytochrome P450 12d1 distal)
- Cyp12d1-p (Cytochrome P450 12d1 proximal)
- Cyp12e1 (Cytochrome P450 12e1)
- Cyp301a1 (Cytochrome P450 301a1)
- dib (disembodied)
- Exd2 (Exonuclease 3'-5' domain-containing 2)
- l(3)neo43 (lethal (3) neo43)
- Mic26-27 (MICOS subunit 26/27)
- mt:ATPase8 (mitochondrial ATPase subunit 8)
- mt:ND3 (mitochondrial NADH-ubiquinone oxidoreductase chain 3)
- mt:ND4 (mitochondrial NADH-ubiquinone oxidoreductase chain 4)
- mt:ND4L (mitochondrial NADH-ubiquinone oxidoreductase chain 4L)
- mt:ND6 (mitochondrial NADH-ubiquinone oxidoreductase chain 6)
- ND-ACP (NADH dehydrogenase (ubiquinone) acyl carrier protein)
- ND-MNLL (NADH dehydrogenase (ubiquinone) MNLL subunit)
- Neb-cGP (Neb-cGP)
- sad (shadow)
- sea (scheggia)
- shd (shade)
- Slmap (Sarcolemma associated protein)
- Tpc1 (Thiamine pyrophosphate carrier protein 1)
- Tpc2 (Thiamine pyrophosphate carrier protein 2)
- whd (withered)

Genes annotated directly: is active in, IBA (5):
- SdhBL (Succinate dehydrogenase, subunit B (iron-sulfur)-like)
- CG5532 (uncharacterized protein)
- Opa1 (Optic atrophy 1)
- mfrn (mitoferrin)
- SdhB (Succinate dehydrogenase, subunit B (iron-sulfur))

Genes annotated directly: located in, ISS; IEA (4):
- hob (hobbit)
- CG15458 (uncharacterized protein)
- CG13392 (uncharacterized protein)
- ZnT49B (Zinc transporter 49B)

Complexes and other annotated entities (2):
- Mitochondrial respiratory chain complex IV, testis-specific variant: located in, NAS PMID:35699132
- Mitochondrial respiratory chain complex IV: located in, NAS PMID:35699132
